Relations of Homo sapiens TOP3A in curated interaction databases, through Pathway Commons

TOP3A interacts with AARS2 (BioGRID) [PMID 34079125]; ATP5F1D (IntAct/BioGRID) [PMID 28514442, 33961781]; ATPAF1 (BioGRID) [PMID 33961781]; BLM (BIND/IntAct/DIP/BioGRID/HPRD) [PMID 10734115, 10825162, 11406610, 11470874, 12724401, 15775963 and 9 more]; BPNT1 (IntAct/BioGRID) [PMID 28514442, 33961781]; BRCA1 (IntAct/BioGRID) [PMID 29656893]; BTF3 (BioGRID) [PMID 33644029]; CCDC69 (BioGRID) [PMID 28514442, 33961781]; CENPS (BioGRID) [PMID 20347429, 24699063]; CEP162 (IntAct/BioGRID) [PMID 26638075]; COX5B (BioGRID) [PMID 33961781]; COX7A2 (IntAct/BioGRID) [PMID 28514442, 33961781]; CUL3 (BioGRID) [PMID 35563538]; DCUN1D4 (BioGRID) [PMID 26344197]; ECHDC2 (IntAct/BioGRID) [PMID 26186194, 28514442, 33961781]; EGLN3 (IntAct/BioGRID) [PMID 26972000]; ERCC6L (IntAct) [PMID 20360068]; ETAA1 (BioGRID) [PMID 27723720]; FAAP100 (BioGRID) [PMID 22343915]; FANCA (IntAct/BioGRID) [PMID 12724401, 12973351, 21240188, 22343915, 22705371]; FANCD2 (BioGRID) [PMID 25659033, 31180492]; FANCG (BioGRID) [PMID 12724401]; FANCM (BioGRID) [PMID 16116422, 20064461, 24699063]; FBXO38 (BioGRID) [PMID 30804394]; FEM1A (BioGRID) [PMID 33961781].
TOP3A interacts with FHIP1B (IntAct) [PMID 34882091]; H2BC21 (BioGRID) [PMID 35271311]; H4C1 (BioGRID) [PMID 30804502]; H4C11 (BioGRID) [PMID 30804502]; H4C12 (BioGRID) [PMID 30804502]; H4C13 (BioGRID) [PMID 30804502]; H4C14 (BioGRID) [PMID 30804502]; H4C15 (BioGRID) [PMID 30804502]; H4C16 (BioGRID) [PMID 30804502]; H4C2 (BioGRID) [PMID 30804502]; H4C3 (BioGRID) [PMID 30804502]; H4C4 (BioGRID) [PMID 30804502]; H4C5 (BioGRID) [PMID 30804502]; H4C6 (BioGRID) [PMID 30804502]; H4C8 (BioGRID) [PMID 30804502]; H4C9 (BioGRID) [PMID 30804502]; HERC2 (BioGRID) [PMID 30279242]; HINT2 (BioGRID) [PMID 33961781]; HMGA2 (BioGRID) [PMID 33961781]; HROB (BioGRID) [PMID 32528060]; ICAM4 (BioGRID) [PMID 33961781]; LIG3 (IntAct/BioGRID) [PMID 26186194, 28514442]; LINC01565 (BioGRID) [PMID 33961781]; LSM11 (BioGRID) [PMID 22939629]; MALSU1 (BioGRID) [PMID 33961781].
TOP3A interacts with MAP7 (BioGRID) [PMID 33961781]; MAPT (IntAct) [PMID 35063084]; MARCKSL1 (IntAct/BioGRID) [PMID 28514442, 33961781]; MECP2 (IntAct/BioGRID) [PMID 28514442, 33961781]; METTL17 (BioGRID) [PMID 32877691]; METTL2A (IntAct/BioGRID) [PMID 28514442, 33961781]; MIB1 (BioGRID) [PMID 24239288]; MLH1 (BioGRID) [PMID 35831314]; MRM1 (BioGRID) [PMID 26186194]; MRPL21 (IntAct/BioGRID) [PMID 28514442, 33961781]; MRPL23 (BioGRID) [PMID 33961781]; MRPS18B (BioGRID) [PMID 33961781]; MTIF2 (BioGRID) [PMID 32877691]; MTRF1 (BioGRID) [PMID 32877691]; NAA38 (BioGRID) [PMID 33961781]; NDUFV3 (BioGRID) [PMID 33961781]; NIT1 (IntAct/BioGRID) [PMID 28514442, 33961781]; NTRK1 (BioGRID) [PMID 25921289]; ODAPH (IntAct/BioGRID) [PMID 28514442, 33961781]; OXLD1 (IntAct/BioGRID) [PMID 26186194, 28514442, 33961781]; PARP1 (BioGRID) [PMID 35013556]; PDHA1 (BioGRID) [PMID 34079125]; PDP1 (BioGRID) [PMID 33961781]; PIP (BioGRID) [PMID 33961781]; PLEKHA4 (BioGRID) [PMID 31091453].
TOP3A interacts with PLK1 (IntAct) [PMID 20360068]; PML (IntAct) [PMID 18418389]; RAD21 (BioGRID) [PMID 22145905]; RECQL5 (BioGRID/HPRD) [PMID 10710432]; RIF1 (IntAct) [PMID 20711169]; RMI1 (IntAct/DIP/BioGRID/HPRD) [PMID 15775963, 16537486, 20064461, 20360068, 20711169, 20826341 and 5 more]; RMI2 (IntAct/DIP/BioGRID) [PMID 20711169, 20826341, 20826342, 26186194, 28514442, 33961781]; RPA1 (IntAct/BioGRID/HPRD) [PMID 12724401, 15775963, 24126761, 24332808, 35831314]; RPA2 (IntAct/BioGRID) [PMID 24126761, 24332808, 30279242, 35831314]; RPA3 (IntAct/BioGRID) [PMID 24126761, 24332808, 35831314]; SDHB (IntAct/BioGRID) [PMID 28514442, 33961781]; SHLD2 (IntAct) [PMID 29789392]; SLX1A (IntAct/BioGRID) [PMID 28514442, 33961781]; SLX1B (IntAct/BioGRID) [PMID 28514442, 33961781]; SNAI1 (BioGRID) [PMID 29331416]; SPIDR (IntAct/BioGRID) [PMID 23509288]; SSBP1 (BioGRID) [PMID 32877691]; SSC4D (BioGRID) [PMID 33961781]; TDRD3 (BioGRID) [PMID 28176834]; TERF2 (IntAct/BioGRID) [PMID 18418389]; THEM4 (IntAct/BioGRID) [PMID 28514442, 33961781]; TINF2 (IntAct) [PMID 18418389]; TIPARP (BioGRID) [PMID 35439318]; TMEM70 (IntAct/BioGRID) [PMID 28514442, 33961781]; TMEM79 (BioGRID) [PMID 32924931].
TOP3A interacts with TOP3B (BioGRID) [PMID 35748872]; TP53 (IntAct) [PMID 22653443]; TRIM28 (BioGRID) [PMID 36129980]; TRIM67 (BioGRID) [PMID 36215168]; TSFM (BioGRID) [PMID 32877691]; TSNAX (BioGRID) [PMID 21466675]; TTF2 (BioGRID) [PMID 26344197]; UQCRFS1 (BioGRID) [PMID 33961781]; XPA (BioGRID) [PMID 33961781]; YBEY (IntAct/BioGRID) [PMID 28514442, 33961781].
TOP3A is affected by magnesium(2+) (IntAct) [PMID 14681455, 24984776]; zinc(2+) (IntAct) [PMID 14681455, 24984776].
TOP3A is in a complex with BLM (IntAct/CORUM) [PMID 10734115, 12724401, 12973351, 14681455, 15775963, 24984776]; FANCA (CORUM) [PMID 12724401, 12973351]; FANCB (CORUM) [PMID 12724401]; FANCC (CORUM) [PMID 12724401, 12973351]; FANCE (CORUM) [PMID 12724401, 12973351]; FANCF (CORUM) [PMID 12724401, 12973351]; FANCG (CORUM) [PMID 12724401, 12973351]; FANCL (CORUM) [PMID 12724401, 12973351]; MLH1 (CORUM) [PMID 12724401]; RMI1 (IntAct/CORUM) [PMID 12724401, 14681455, 15775963, 24984776]; RMI2 (IntAct) [PMID 14681455, 24984776]; RPA1 (CORUM) [PMID 12724401, 12973351, 15775963]; RPA2 (CORUM) [PMID 12724401, 12973351, 15775963]; RPA3 (CORUM) [PMID 12724401, 12973351, 15775963].